ciliary tip
Homo sapiens, Gene Ontology annotations

Part of the cilium where the axoneme ends. The ciliary tip has been implicated in ciliary assembly and disassembly, as well as signal transduction.

Identifier: GO:0097542
Synonyms: cilial tip; cilium tip; flagellar tip; flagellum tip
Parent terms: is a cellular anatomical structure; part of cilium
Aspect: cellular component
Evidence codes: IBA biological aspect of ancestor; IDA direct assay; IEA electronic annotation; IMP mutant phenotype; ISS sequence or structural similarity; TAS traceable author statement

Genes annotated directly (13):
- CYLD (CYLD lysine 63 deubiquitinase): located in, ISS
- ODAD3 (outer dynein arm docking complex subunit 3): is active in, IBA
- KIF7 (kinesin family member 7): located in, IDA; TAS
- RP1 (RP1 axonemal microtubule associated): located in, IEA
- IFT54 (intraflagellar transport 54): located in, IDA PMID:26487268; TAS
- ARMC9 (armadillo repeat containing 9): is active in, IBA | located in, ISS
- CDKL5 (cyclin dependent kinase like 5): located in, IDA PMID:29420175
- GLI1 (GLI family zinc finger 1): located in, IDA; TAS; IEA
- CILK1 (ciliogenesis associated kinase 1): located in, IDA; IMP PMID:24797473; IEA
- STK36 (serine/threonine kinase 36): is active in, IDA PMID:38096226; IEA | located in, IEA
- ULK4 (unc-51 like kinase 4): is active in, IDA PMID:38096226 | located in, IEA
- SPEF1 (sperm flagellar and cilia associated 1): located in, ISS
- IFTAP (intraflagellar transport associated protein): is active in, IEA

Genes annotated directly: located in, TAS (29):
- DYNC2H1 (dynein cytoplasmic 2 heavy chain 1)
- DYNC2I1 (dynein 2 intermediate chain 1)
- DYNC2I2 (dynein 2 intermediate chain 2)
- DYNC2LI1 (dynein cytoplasmic 2 light intermediate chain 1)
- IFT122 (intraflagellar transport 122)
- IFT140 (intraflagellar transport 140)
- IFT172 (intraflagellar transport 172)
- IFT20 (intraflagellar transport 20)
- IFT22 (intraflagellar transport 22)
- IFT25 (intraflagellar transport 25)
- IFT27 (intraflagellar transport 27)
- IFT43 (intraflagellar transport 43)
- IFT46 (intraflagellar transport 46)
- IFT56 (intraflagellar transport 56)
- IFT57 (intraflagellar transport 57)
- IFT70B (intraflagellar transport 70B)
- IFT74 (intraflagellar transport 74)
- IFT80 (intraflagellar transport 80)
- IFT81 (intraflagellar transport 81)
- KIF3A (kinesin family member 3A)
- KIF3B (kinesin family member 3B)
- KIF3C (kinesin family member 3C)
- KIFAP3 (kinesin associated protein 3)
- SMO (smoothened, frizzled class receptor)
- SUFU (SUFU negative regulator of hedgehog signaling)
- TTC21B (tetratricopeptide repeat domain 21B)
- ULK3 (unc-51 like kinase 3)
- WDR19 (WD repeat domain 19)
- WDR35 (WD repeat domain 35)

Genes annotated directly: located in, IDA (16):
- ARL6 (ARF like GTPase 6)
- BBS9 (Bardet-Biedl syndrome 9)
- CFAP221 (cilia and flagella associated protein 221)
- GRIN2B (glutamate ionotropic receptor NMDA type subunit 2B)
- LCA5 (lebercilin LCA5)
- NPHP3 (nephrocystin 3)
- PSMA6 (proteasome 20S subunit alpha 6)
- RPGRIP1 (RPGR interacting protein 1)
- SLAIN2 (SLAIN family member 2)
- TUBB (tubulin beta class I)
- TUBB1 (tubulin beta 1 class VI)
- TUBB2A (tubulin beta 2A class IIa)
- TUBB2B (tubulin beta 2B class IIb)
- TUBB3 (tubulin beta 3 class III)
- TUBB4A (tubulin beta 4A class IVa)
- TUBB8 (tubulin beta 8 class VIII)

Genes annotated directly: located in, TAS; IEA (9):
DYNLL1, DYNLL2, DYNLRB1, DYNLRB2, GLI2, GLI3, IFT38, IFT52, IFT88
